Matrix metalloproteinase-13 (MMP-13)
Therapeutic Target Database, clinical trial target

Gene: MMP13
Synonyms: Matrix metalloproteinase 13; Collagenase-3; Collagenase 3
Class: Peptidase
EC number: EC 3.4.24.-
Function: Cleaves triple helical collagens, including type I, type II and type III collagen, but has the highest activity with soluble type II collagen. Can also degrade collagen type IV, type XIV and type X. May also function by activating or degrading key regulatory proteins, such as TGFB1 and CTGF. Plays a role in wound healing, tissue remodeling, cartilage degradation, bone development, bone mineralization and ossification. Required for normal embryonic bone development and ossification. Plays a role in the healing of bone fractures via endochondral ossification. Plays a role in wound healing, probably by a mechanism that involves proteolytic activation of TGFB1 and degradation of CTGF. Plays a role in keratinocyte migration during wound healing. May play a role in cell migration and in tumor cell invasion. Plays a role in the degradation of extracellular matrix proteins including fibrillar collagen, fibronectin, TNC and ACAN.

Drugs by highest clinical status
Phase 3: Curcumin (inhibitor)
Phase 2: Apratastat (modulator)
Clinical trial: PMID17935984C1 (inhibitor)
Patented: PMID29130358-Compound-Figure16(9b) (inhibitor); PMID29130358-Compound-Figure16(9a) (inhibitor); PMID29130358-Compound-Figure18(14) (inhibitor); PMID29130358-Compound-Figure16(9c) (inhibitor); PMID29130358-Compound-Figure18(14a) (inhibitor)
Discontinued in Phase 2: RS-130830 (inhibitor); GM6001 (inhibitor)
Investigative: 3-(4-Methoxy-benzenesulfonyl)-cyclopentanethiol (inhibitor); 1-(4-Methoxy-benzenesulfonyl)-heptane-3-thiol (inhibitor); N1,N3-bis(3-methoxybenzyl)isophthalamide (inhibitor); PMID22017539C15 (inhibitor); 2-(4-methoxybenzylthio)-6-methylpyrimidin-4-ol (inhibitor); 4-(2,2'-bithiophen-5-ylmethyleneamino)phenol (inhibitor); WAY-151693 (inhibitor); PD-156 (inhibitor); Ethyl 2-cyano-2-(quinoxalin-2(1H)-ylidene)acetate (inhibitor); 4-(methyl(4-phenylthiazol-2-yl)amino)phenol (inhibitor); WAY170523 (inhibitor); N4,N6-dibenzylpyrimidine-4,6-dicarboxamide (inhibitor); CL82198 (inhibitor); 3-(4-Methoxy-benzenesulfonyl)-propane-1-thiol (inhibitor); 3-(4-Methoxy-benzenesulfonyl)-pentane-1-thiol (inhibitor); Hydroxyaminovaline (inhibitor); 1-Methyloxy-4-Sulfone-Benzene (inhibitor); 3-(4-Methoxy-benzenesulfonyl)-hexane-1-thiol (inhibitor); 3-Methylpyridine (inhibitor); 5-(4'-cyanobiphenyl-4-yl)-3-hydroxypentanoic acid (inhibitor); 2-(2-(biphenyl-4-yl)ethylsulfonyl)acetic acid (inhibitor); 4-(4-Methoxy-benzenesulfonyl)-butane-2-thiol (inhibitor); 2-(biphenyl-4-ylsulfonamido)pentanedioic acid (inhibitor); 3-(4-Phenoxy-benzenesulfonyl)-propane-1-thiol (inhibitor); 3-(4-Phenoxy-benzenesulfonyl)-cyclohexanethiol (inhibitor); 3-(4-Methoxy-benzenesulfonyl)-cyclohexanethiol (inhibitor); 4-amino-3-(4-(hexyloxy)phenyl)-4-oxobutanoic acid (inhibitor); 3-Benzenesulfonyl-heptanoic acid hydroxyamide (inhibitor); (+/-)5-(biphenyl-4-yl)-3-hydroxypentanoic acid (inhibitor); 3-Cyclohexanesulfonyl-heptanoic acid hydroxyamide (inhibitor); PKF-242-484 (inhibitor); UK-356618 (inhibitor); Ro-37-9790 (inhibitor); 2-(Biphenyl-4-ylsulfonyl)N-hydroxybenzamide (inhibitor); SL422 (inhibitor); [2-(Biphenyl-4-sulfonyl)phenyl]acetic Acid (inhibitor); N-Hydroxy-2-(4-phenoxy-benzenesulfonyl)benzamide (inhibitor); SR-973 (inhibitor); IK-862 (inhibitor); MMI270 (inhibitor)
